Organism: Mus musculus
Source: miEAA, miRWalk Pathways mature

microRNAs (12):
- mmu-miR-297a-5p
- mmu-miR-24-3p
- mmu-miR-181a-5p
- mmu-miR-19b-3p
- mmu-miR-30e-5p
- mmu-miR-340-5p
- mmu-miR-124-3p
- mmu-miR-9-5p
- mmu-miR-149-5p
- mmu-miR-362-5p
- mmu-miR-425-5p
- mmu-miR-122-5p

microRNA set: P00001 Adrenaline and noradrenaline biosynthesis
